unmethylated CpG binding (GO:0045322)
Rattus norvegicus, miEAA, GO Annotations indirect mature

microRNAs (1):
- rno-miR-132-3p
